HCFC1 (host cell factor C1) (part 3 of 4)
Homo sapiens, TFLink, small- and large-scale evidence

Targets, continued:
MUC2, MUL1, MUS81, MUTYH, MVB12A, MVD, MVK, MX1, MX2, MXD1, MXD3, MXD4, MXI1, MXRA7, MXRA8, MYADM, MYB, MYBBP1A, MYBL1, MYBPC2, MYC, MYCBP, MYCBP2, MYCBPAP, MYCL,
MYCN, MYD88, MYDGF, MYEOV, MYG1, MYH10, MYH7, MYH9, MYL11, MYL12A, MYL12B, MYL5, MYL6, MYL6B, MYLIP, MYNN, MYO15B, MYO18A, MYO18B, MYO19, MYO1D, MYO1E, MYO1F, MYO1G, MYO5A,
MYO5B, MYO5C, MYO6, MYO7A, MYO9A, MYO9B, MYOM1, MYOM3, MYORG, MYPOP, MYRF, MYSM1, MYT1, MZB1, MZF1, MZT1, MZT2A, MZT2B, N4BP1, N4BP2, N4BP2L1, N4BP2L2, N4BP3, NAA10, NAA15,
NAA16, NAA20, NAA25, NAA30, NAA35, NAA38, NAA40, NAA50, NAA60, NAA80, NAALADL2, NAB2, NABP1, NABP2, NACA, NACAD, NACC1, NACC2, NADK, NADK2, NADSYN1, NAE1, NAF1, NAGA, NAGK,
NAGLU, NAGPA, NAGS, NAIF1, NALF1, NAMPT, NANOS1, NANOS3, NANP, NANS, NAP1L1, NAP1L4, NAPA, NAPB, NAPEPLD, NAPG, NAPRT, NARF, NARS1, NARS2, NASP, NAT1, NAT10, NAT14, NAT2,
NAT9, NATD1, NAV2, NAXD, NAXE, NBAS, NBDY, NBEA, NBEAL1, NBEAL2, NBL1, NBN, NBPF1, NBPF11, NBPF12, NBPF9, NBR1, NCAPD2, NCAPD3, NCAPG, NCAPG2, NCAPH, NCAPH2, NCBP1, NCBP2,
NCBP2AS2, NCBP3, NCDN, NCEH1, NCF4, NCK1, NCK2, NCKAP1, NCKAP5L, NCKIPSD, NCLN, NCOA1, NCOA2, NCOA3, NCOA4, NCOA5, NCOA6, NCOA7, NCOR1, NCOR2, NCR2, NCSTN, NDC1, NDC80, NDE1,
NDFIP2, NDOR1, NDRG2, NDRG3, NDRG4, NDST1, NDST2, NDUFA1, NDUFA10, NDUFA11, NDUFA12, NDUFA13, NDUFA2, NDUFA3, NDUFA5, NDUFA6, NDUFA7, NDUFA8, NDUFA9, NDUFAB1, NDUFAF1, NDUFAF2, NDUFAF3, NDUFAF4, NDUFAF5,
NDUFAF6, NDUFAF7, NDUFAF8, NDUFB1, NDUFB10, NDUFB2, NDUFB3, NDUFB4, NDUFB5, NDUFB6, NDUFB7, NDUFB8, NDUFB9, NDUFC1, NDUFC2, NDUFC2-KCTD14, NDUFS1, NDUFS2, NDUFS3, NDUFS4, NDUFS5, NDUFS6, NDUFS7, NDUFS8, NDUFV1,
NDUFV2, NDUFV3, NECAB3, NECAP1, NECAP2, NECTIN1, NECTIN2, NEDD1, NEDD4, NEDD4L, NEDD8, NEDD8-MDP1, NEFH, NEIL1, NEIL2, NEIL3, NEK1, NEK10, NEK11, NEK2, NEK4, NEK5, NEK6, NEK7, NEK8,
NEK9, NELFA, NELFB, NELFCD, NELFE, NEMF, NEMP1, NEMP2, NENF, NEO1, NES, NET1, NETO2, NEU1, NEU3, NEURL2, NEURL3, NEURL4, NEUROG2, NF1, NF2, NFAT5, NFATC1, NFATC2IP, NFATC3,
NFATC4, NFE2, NFE2L1, NFE2L2, NFE2L3, NFIA, NFIB, NFIL3, NFIX, NFKB1, NFKB2, NFKBIA, NFKBIB, NFKBID, NFKBIE, NFKBIL1, NFKBIZ, NFRKB, NFS1, NFU1, NFX1, NFXL1, NFYA, NFYB, NFYC,
NGDN, NGEF, NGLY1, NGRN, NHEJ1, NHERF1, NHERF2, NHLRC1, NHLRC2, NHLRC3, NHLRC4, NHP2, NHSL1, NHSL3, NIBAN1, NIBAN2, NIBAN3, NICN1, NICOL1, NID1, NIF3L1, NIFK, NIM1K, NIN, NINJ1,
NINL, NIP7, NIPA2, NIPAL1, NIPAL2, NIPAL3, NIPBL, NIPSNAP1, NIPSNAP2, NIPSNAP3A, NIPSNAP3B, NISCH, NIT1, NIT2, NKAIN4, NKAP, NKAPD1, NKG7, NKIRAS1, NKIRAS2, NKPD1, NKRF, NKTR, NLE1, NLGN2,
NLK, NLN, NLRC3, NLRC5, NLRP1, NLRP14, NLRX1, NMBR, NMD3, NME1, NME2, NME3, NME4, NME5, NME6, NME7, NME9, NMNAT1, NMRAL1, NMRK1, NMT1, NMT2, NMUR1, NNT, NOA1,
NOAZFP, NOB1, NOC2L, NOC3L, NOC4L, NOCT, NOD1, NOG, NOL10, NOL11, NOL12, NOL3, NOL4L, NOL6, NOL7, NOL8, NOL9, NOLC1, NOM1, NOMO1, NOMO2, NONO, NOP10, NOP14, NOP16,
NOP2, NOP53, NOP56, NOP58, NOP9, NOPCHAP1, NOS1AP, NOS3, NOSIP, NOTCH1, NOTUM, NOX5, NOXA1, NOXO1, NPAS1, NPAS2, NPAS4, NPAT, NPB, NPBWR2, NPC1, NPC1L1, NPC2, NPDC1, NPEPL1,
NPFF, NPHP1, NPHP3, NPHP4, NPIPB2, NPL, NPLOC4, NPM1, NPM3, NPPB, NPR1, NPRL2, NPRL3, NPTN, NPTX1, NPW, NQO1, NQO2, NR0B2, NR1D1, NR1D2, NR1H2, NR1H3, NR2C1, NR2C2,
NR2C2AP, NR2F1, NR2F2, NR2F6, NR3C1, NR3C2, NR4A1, NR4A2, NR4A3, NR6A1, NRARP, NRAS, NRBF2, NRBP1, NRBP2, NRDC, NRDE2, NREP, NRF1, NRG2, NRIP1, NRL, NRM, NRN1, NRN1L,
NRROS, NRSN2, NRXN2, NSA2, NSD1, NSD2, NSD3, NSDHL, NSFL1C, NSG2, NSL1, NSMAF, NSMCE1, NSMCE2, NSMCE3, NSMCE4A, NSMF, NSRP1, NSUN2, NSUN3, NSUN4, NSUN5, NSUN6, NSUN7, NT5C,
NT5C1A, NT5C2, NT5C3A, NT5DC1, NT5DC2, NT5DC3, NT5E, NT5M, NTAN1, NTAQ1, NTHL1, NTMT1, NTN1, NTPCR, NTRK1, NUAK2, NUB1, NUBP1, NUBP2, NUBPL, NUCB1, NUCB2, NUCKS1, NUCLEOLIN, NUDC,
NUDCD1, NUDCD2, NUDCD3, NUDT1, NUDT12, NUDT13, NUDT15, NUDT16, NUDT16L1, NUDT17, NUDT18, NUDT19, NUDT2, NUDT21, NUDT22, NUDT3, NUDT4, NUDT4B, NUDT5, NUDT6, NUDT7, NUDT8, NUDT9, NUF2, NUFIP1,
NUFIP2, NUMA1, NUMB, NUMBL, NUP107, NUP133, NUP153, NUP155, NUP160, NUP188, NUP205, NUP210, NUP214, NUP35, NUP37, NUP42, NUP43, NUP50, NUP54, NUP58, NUP62, NUP62CL, NUP85, NUP88, NUP93,
NUP98, NUS1, NUSAP1, NUTF2, NUTM1, NVL, NWD1, NXF1, NXN, NXPE3, NXPH3, NXPH4, NXT1, NXT2, NYAP1, OAF, OARD1, OAS2, OAS3, OAT, OAZ1, OAZ2, OAZ3, OBI1, OBSCN-AS1,
OBSL1, OCEL1, OCIAD1, OCIAD2, OCRL, ODAD1, ODAD3, ODAD4, ODC1, ODF2, ODF2L, ODR4, OFD1, OGA, OGDH, OGDHL, OGFOD1, OGFOD2, OGFOD3, OGFR, OGFRL1, OGG1, OGT, OIP5, OLA1,
OLFM2, OMA1, ONECUT2, OPA1, OPA3, OPHN1, OPN3, OPRL1, OPTN, OR13J1, OR4F15, OR4K2, OR51D1, ORAI1, ORAI2, ORAI3, ORC1, ORC2, ORC3, ORC4, ORC5, ORC6, ORMDL1, ORMDL2, ORMDL3,
OS9, OSBP, OSBP2, OSBPL10, OSBPL11, OSBPL1A, OSBPL2, OSBPL5, OSBPL6, OSBPL7, OSBPL8, OSBPL9, OSCAR, OSCP1, OSER1, OSGEP, OSGEPL1, OSGIN1, OSGIN2, OSMR, OSR2, OST4, OSTC, OSTF1, OSTM1,
OTOP2, OTUB1, OTUB2, OTUD1, OTUD3, OTUD4, OTUD5, OTUD6B, OTUD7A, OTUD7B, OTULIN, OVCA2, OXA1L, OXCT1, OXLD1, OXNAD1, OXR1, OXSM, OXSR1, OXTR, P2RX1, P2RX4, P2RX6, P2RY1, P2RY11,
P2RY8, P3H1, P3H3, P3H4, P4HA1, P4HA2, P4HB, P4HTM, PA2G4, PAAF1, PAAT, PABIR1, PABIR2, PABIR3, PABPC1, PABPC1L, PABPC4, PABPN1, PACC1, PACRG, PACRGL, PACS1, PACS2, PACSIN1, PACSIN2,
PACSIN3, PADI2, PAF1, PAFAH1B1, PAFAH1B2, PAFAH1B3, PAFAH2, PAG1, PAGR1, PAICS, PAIP1, PAIP2, PAIP2B, PAK1, PAK1IP1, PAK2, PAK4, PALB2, PALD1, PALLD, PALM, PALM2AKAP2, PALM3, PALS1, PAM16,
PAN2, PAN3, PANK1, PANK2, PANK3, PANK4, PANO1, PANX1, PANX2, PAOX, PAPLN, PAPOLA, PAPOLG, PAPSS1, PAQR3, PAQR4, PAQR9, PARD3, PARD3B, PARD6A, PARD6B, PARG, PARK7, PARL, PARN,
PARP1, PARP10, PARP11, PARP12, PARP14, PARP16, PARP2, PARP3, PARP4, PARP6, PARP8, PARP9, PARPBP, PARS2, PARVG, PASK, PATJ, PATL1, PATL2, PATZ1, PAWR, PAX5, PAXBP1, PAXIP1, PAXX,
PBDC1, PBK, PBLD, PBRM1, PBX2, PBX3, PBX4, PBXIP1, PC, PCBD2, PCBP1, PCBP2, PCBP3, PCBP4, PCCA, PCCB, PCDH1, PCDH18, PCDH8, PCDH9, PCDHB9, PCDHGA2, PCED1A, PCED1B, PCF11,
PCGF1, PCGF2, PCGF3, PCGF5, PCGF6, PCID2, PCIF1, PCK1, PCK2, PCLAF, PCLO, PCM1, PCMT1, PCMTD1, PCMTD2, PCNA, PCNP, PCNT, PCNX1, PCNX2, PCNX3, PCNX4, PCOLCE, PCSK1, PCSK4,
PCSK6, PCSK7, PCSK9, PCTP, PCYOX1, PCYOX1L, PCYT1A, PCYT2, PDAP1, PDCD1, PDCD10, PDCD11, PDCD2, PDCD2L, PDCD4, PDCD5, PDCD6, PDCD6IP, PDCD7, PDCL, PDCL3, PDE11A, PDE12, PDE3B, PDE4A,
PDE4C, PDE4DIP, PDE5A, PDE6D, PDE7A, PDE8A, PDE9A, PDF, PDGFA, PDGFB, PDGFRA, PDGFRB, PDHA1, PDHB, PDHX, PDIA3, PDIA4, PDIA5, PDIA6, PDIK1L, PDK1, PDK2, PDK3, PDLIM1, PDLIM2,
PDLIM5, PDLIM7, PDP1, PDPK1, PDPR, PDRG1, PDS5A, PDS5B, PDSS1, PDSS2, PDXDC1, PDXK, PDXP, PDZD11, PDZD2, PDZD7, PDZD8, PDZD9, PDZK1, PDZK1IP1, PEA15, PEAK1, PEAK3, PEAR1, PEBP1,
PEBP4, PECR, PEDS1, PEDS1-UBE2V1, PEF1, PEG3, PELI1, PELI3, PELP1, PEMT, PEPD, PER1, PER2, PER3, PERP, PES1, PET100, PET117, PEX1, PEX10, PEX11A, PEX11B, PEX11G, PEX12, PEX13,
PEX14, PEX16, PEX19, PEX2, PEX26, PEX3, PEX39, PEX5, PEX6, PEX7, PFAS, PFDN1, PFDN2, PFDN4, PFDN5, PFDN6, PFKFB1, PFKFB2, PFKFB3, PFKFB4, PFKL, PFKM, PFN1, PFN3, PFN4,
PGAM1, PGAM5, PGAP2, PGAP3, PGAP4, PGBD1, PGBD2, PGBD3, PGBD4, PGBD5, PGD, PGGT1B, PGK1, PGLS, PGM1, PGM2, PGM2L1, PGM3, PGP, PGPEP1, PGRMC1, PGRMC2, PGS1, PHACTR2, PHACTR4,
PHAF1, PHAX, PHB1, PHB2, PHC2, PHC3, PHETA1, PHF1, PHF11, PHF12, PHF13, PHF14, PHF19, PHF2, PHF20, PHF20L1, PHF21A, PHF23, PHF3, PHF5A, PHF6, PHF7, PHF8, PHGDH, PHIP,
PHKA2, PHKB, PHKG2, PHLDA1, PHLDA2, PHLDA3, PHLDB1, PHLPP1, PHOSPHO2, PHPT1, PHRF1, PHTF1, PHTF2, PHYH, PHYKPL, PI4K2A, PI4K2B, PI4KA, PI4KB, PIAS1, PIAS2, PIAS3, PIAS4, PIBF1, PICALM,
PICK1, PIDD1, PIERCE1, PIERCE2, PIEZO1, PIEZO2, PIF1, PIGA, PIGB, PIGBOS1, PIGC, PIGF, PIGG, PIGH, PIGK, PIGL, PIGM, PIGN, PIGO, PIGP, PIGQ, PIGS, PIGT, PIGU, PIGV,
PIGW, PIGX, PIGY, PIGZ, PIH1D1, PIH1D2, PIK3AP1, PIK3C2A, PIK3C2B, PIK3C3, PIK3CA, PIK3CB, PIK3CD, PIK3IP1, PIK3R1, PIK3R2, PIK3R3, PIK3R4, PIK3R6, PIKFYVE, PILRA, PIM1, PIM2, PIM3, PIMREG,
PIN1, PIN4, PINK1, PINLYP, PINX1, PIP4K2A, PIP4K2B, PIP4K2C, PIP4P1, PIP5K1A, PIP5K1B, PIP5K1C, PIP5KL1, PIPOX, PIR, PISD, PITHD1, PITPNA, PITPNB, PITPNC1, PITPNM1, PITRM1, PITX3, PIWIL4, PJA2,
PJVK, PKD1, PKD1L2, PKD2L2, PKHD1L1, PKIA, PKIB, PKIG, PKM, PKMYT1, PKN1, PKN2, PKN3, PKNOX1, PKP2, PKP3, PKP4, PLA2G12A, PLA2G15, PLA2G4B, PLA2G4C, PLA2G6, PLAA, PLAAT4, PLAG1,
PLAGL1, PLAGL2, PLAU, PLBD2, PLCB2, PLCB3, PLCB4, PLCD1, PLCD3, PLCG1, PLCG2, PLCH1, PLCL1, PLCXD1, PLCXD2, PLD1, PLD2, PLD3, PLD6, PLEC, PLEK2, PLEKHA1, PLEKHA2, PLEKHA3, PLEKHA4,
PLEKHA5, PLEKHA6, PLEKHA8, PLEKHB1, PLEKHB2, PLEKHF1, PLEKHF2, PLEKHG2, PLEKHG3, PLEKHG4, PLEKHG5, PLEKHH1, PLEKHH3, PLEKHJ1, PLEKHM2, PLEKHM3, PLEKHN1, PLEKHO2, PLGRKT, PLIN3, PLIN5, PLK1, PLK2, PLK3, PLK4,
PLLP, PLOD2, PLOD3, PLP2, PLPBP, PLPP1, PLPP5, PLPP6, PLPP7, PLPPR1, PLPPR2, PLPPR3, PLRG1, PLS1, PLSCR1, PLSCR3, PLTP, PLVAP, PLXDC1, PLXNA2, PLXNB1, PLXNB2, PLXNB3, PLXNC1, PM20D2,
PMAIP1, PMEL, PMEPA1, PMF1, PMFBP1, PML, PMM1, PMM2, PMP22, PMPCA, PMPCB, PMS1, PMS2, PMVK, PNISR, PNKD, PNKP, PNLDC1, PNMA1, PNMA8A, PNMA8C, PNMT, PNN, PNO1, PNPLA4,
PNPLA6, PNPLA7, PNPLA8, PNPO, PNPT1, PNRC1, PNRC2, POC1A, POC1B, POC1B-GALNT4, POC5, PODXL2, POFUT1, POFUT2, POFUT3, POFUT4, POGK, POGLUT1, POGLUT2, POGLUT3, POGZ, POLA1, POLA2, POLB, POLD1,
POLD3, POLD4, POLDIP2, POLDIP3, POLE, POLE2, POLE3, POLE4, POLG, POLG2, POLH, POLI, POLK, POLL, POLM, POLN, POLQ, POLR1A, POLR1B, POLR1C, POLR1D, POLR1E, POLR1F, POLR1G, POLR1H,
POLR2A, POLR2B, POLR2C, POLR2D, POLR2E, POLR2F, POLR2G, POLR2H, POLR2I, POLR2J, POLR2J2, POLR2J3, POLR2K, POLR2L, POLR2M, POLR3A, POLR3B, POLR3C, POLR3D, POLR3E, POLR3F, POLR3G, POLR3GL, POLR3H, POLR3K,
POLRMT, POM121, POM121C, POM121L2, POMGNT2, POMK, POMP, POMT1, POMT2, POMZP3, POP1, POP4, POP5, POP7, POR, PORCN, POT1, POU2F1, POU2F3, POU3F2, POU4F1, POU4F2, POU6F1, PPA2, PPAN,
PPARA, PPARD, PPARGC1B, PPAT, PPCDC, PPCS, PPDPF, PPEF1, PPFIA1, PPFIA3, PPFIA4, PPFIBP2, PPHLN1, PPIA, PPIB, PPIC, PPID, PPIE, PPIF, PPIG, PPIH, PPIL1, PPIL2, PPIL3, PPIL4,
PPIL6, PPIP5K2, PPM1A, PPM1B, PPM1D, PPM1E, PPM1F, PPM1G, PPM1H, PPM1J, PPM1K, PPM1L, PPM1M, PPME1, PPOX, PPP1CA, PPP1CB, PPP1CC, PPP1R10, PPP1R11, PPP1R12A, PPP1R12B, PPP1R12C, PPP1R13B, PPP1R13L,
PPP1R14A, PPP1R14B, PPP1R15A, PPP1R15B, PPP1R16A, PPP1R16B, PPP1R18, PPP1R2, PPP1R21, PPP1R26, PPP1R35, PPP1R37, PPP1R3B, PPP1R3C, PPP1R3D, PPP1R3E, PPP1R3F, PPP1R3G, PPP1R42, PPP1R7, PPP1R8, PPP1R9B, PPP2CA, PPP2CB, PPP2R1A,
PPP2R1B, PPP2R2A, PPP2R2D, PPP2R3B, PPP2R3C, PPP2R5A, PPP2R5B, PPP2R5C, PPP2R5D, PPP2R5E, PPP3CB, PPP3CC, PPP3R1, PPP4C, PPP4R1, PPP4R2, PPP4R3A, PPP4R3B, PPP5C, PPP5D1P, PPP6C, PPP6R1, PPP6R2, PPP6R3, PPRC1,
PPT1, PPT2, PPTC7, PPWD1, PQBP1, PRADC1, PRAF2, PRAG1, PRAME, PRC1, PRCC, PRCP, PRDM1, PRDM10, PRDM11, PRDM15, PRDM16, PRDM2, PRDM4, PRDX1, PRDX2, PRDX3, PRDX4, PRDX5, PRDX6,
PREB, PRELID1, PRELID2, PRELID3A, PRELID3B, PREP, PREPL, PREX1, PRH1, PRICKLE1, PRICKLE3, PRICKLE4, PRIM1, PRIM2, PRIMPOL, PRKAA1, PRKAB1, PRKAB2, PRKACA, PRKACB, PRKAG1, PRKAG2, PRKAR1A, PRKAR2A, PRKAR2B,
PRKCA, PRKCD, PRKCE, PRKCG, PRKCI, PRKCQ, PRKCSH, PRKCZ, PRKD2, PRKD3, PRKDC, PRKN, PRKRA, PRKRIP1, PRKX, PRM3, PRMT1, PRMT2, PRMT2IP, PRMT3, PRMT5, PRMT6, PRMT7, PRMT9, PRND,
PROB1, PROC, PROCA1, PROCR, PROKR1, PRORP, PROS1, PROSER1, PROSER3, PRP4K, PRPF18, PRPF19, PRPF3, PRPF31, PRPF38A, PRPF38B, PRPF39, PRPF4, PRPF40A, PRPF40B, PRPF6, PRPF8, PRPS2, PRPSAP1, PRPSAP2,
PRR11, PRR12, PRR13, PRR14, PRR14L, PRR15L, PRR18, PRR29, PRR3, PRR35, PRR4, PRR5-ARHGAP8, PRR7, PRRC1, PRRC2A, PRRC2B, PRRC2C, PRRG2, PRRG4, PRRT1, PRRT1B, PRRT2, PRRT3, PRSS21, PRSS22,
PRSS27, PRSS50, PRTFDC1, PRTG, PRUNE1, PRXL2A, PRXL2B, PRXL2C, PSAP, PSAT1, PSCA, PSD, PSD4, PSEN1, PSEN2, PSENEN, PSIP1, PSKH1, PSMA1, PSMA2, PSMA3, PSMA4, PSMA5, PSMA6, PSMA7,
PSMB1, PSMB10, PSMB2, PSMB3, PSMB4, PSMB5, PSMB6, PSMB7, PSMB8, PSMB9, PSMC1, PSMC2, PSMC3, PSMC3IP, PSMC4, PSMC5, PSMC6, PSMD1, PSMD10, PSMD11, PSMD12, PSMD13, PSMD14, PSMD2, PSMD3,
PSMD4, PSMD5, PSMD6, PSMD7, PSMD8, PSMD9, PSME1, PSME2, PSME3, PSME3IP1, PSME4, PSMF1, PSMG1, PSMG2, PSMG3, PSMG4, PSORS1C1, PSPC1, PSPH, PSRC1, PSTK, PSTPIP1, PSTPIP2, PTAFR, PTAR1,
PTBP1, PTBP2, PTBP3, PTCD1, PTCD2, PTCD3, PTDSS1, PTDSS2, PTEN, PTER, PTGER1, PTGER3, PTGER4, PTGES2, PTGES3, PTGES3L, PTGR2, PTGR3, PTGS2, PTK2, PTK2B, PTK6, PTK7, PTMA, PTMS,
PTOV1, PTP4A1, PTP4A2, PTP4A3, PTPA, PTPDC1, PTPMT1, PTPN1, PTPN11, PTPN12, PTPN13, PTPN18, PTPN21, PTPN22, PTPN23, PTPN4, PTPN6, PTPN7, PTPN9, PTPRA, PTPRCAP, PTPRE, PTPRG, PTPRH, PTPRK,
PTPRM, PTPRN2, PTPRS, PTPRU, PTRH1, PTRH2, PTRHD1, PTS, PTTG1, PTTG1IP, PUDP, PUF60, PUM1, PUM2, PUM3, PURA, PURB, PURG, PUS1, PUS10, PUS3, PUS7, PUS7L, PUSL1, PVR,
PWP1, PWWP2A, PWWP3A, PXDC1, PXK, PXMP2, PXMP4, PXN, PXT1, PXYLP1, PYCR1, PYCR2, PYCR3, PYGB, PYGM, PYGO2, PYM1, PYROXD1, PYROXD2, PYURF, PYY, QARS1, QDPR, QKI, QNG1,
QPCTL, QPRT, QRFP, QRICH1, QRSL1, QSER1, QSOX1, QSOX2, QTGAL, QTMAN, QTRT1, QTRT2, R3HCC1, R3HCC1L, R3HDM1, R3HDM2, R3HDM4, RAB10, RAB11A, RAB11B, RAB11FIP1, RAB11FIP2, RAB11FIP3, RAB11FIP5, RAB12,
RAB13, RAB14, RAB18, RAB19, RAB1A, RAB1B, RAB20, RAB21, RAB22A, RAB23, RAB24, RAB26, RAB27A, RAB28, RAB29, RAB2A, RAB2B, RAB30, RAB31, RAB32, RAB33B, RAB34, RAB35, RAB36, RAB37,
RAB39A, RAB39B, RAB3A, RAB3B, RAB3C, RAB3D, RAB3GAP1, RAB3GAP2, RAB3IL1, RAB3IP, RAB40B, RAB40C, RAB42, RAB43, RAB4A, RAB4B, RAB5A, RAB5B, RAB5C, RAB5IF, RAB6A, RAB7A, RAB8A, RAB8B, RAB9A,
RABAC1, RABEP1, RABEP2, RABEPK, RABGAP1, RABGAP1L, RABGEF1, RABGGTA, RABGGTB, RABIF, RABL2A, RABL2B, RABL3, RABL6, RAC1, RAC2, RAC3, RACGAP1, RACK1, RAD1, RAD17, RAD18, RAD21, RAD23A, RAD23B,
RAD50, RAD51, RAD51AP1, RAD51B, RAD51C, RAD51D, RAD52, RAD54B, RAD54L, RAD54L2, RAD9A, RAD9B, RADIL, RADX, RAE1, RAF1, RAG1, RAI1, RAI14, RALA, RALB, RALBP1, RALGAPA1, RALGAPA2, RALGAPB,
RALGDS, RALGPS1, RALGPS2, RALY, RAMAC, RAN, RANBP1, RANBP10, RANBP17, RANBP2, RANBP3, RANBP6, RANBP9, RANGAP1, RANGRF, RAP1A, RAP1B, RAP1GAP, RAP1GDS1, RAP2A, RAP2B, RAP2C, RAPGEF1, RAPGEF2, RAPGEF3,
RAPGEF6, RAPH1, RARA, RARS1, RARS2, RASA1, RASA2, RASA3, RASAL2, RASAL3, RASD1, RASEF, RASGEF1C, RASGRP2, RASGRP4, RASIP1, RASL11B, RASSF1, RASSF2, RASSF4, RASSF5, RASSF7, RASSF8, RAVER1, RAVER2,
RB1, RB1CC1, RBAK, RBAK-RBAKDN, RBBP4, RBBP5, RBBP6, RBBP7, RBBP8, RBBP8NL, RBBP9, RBCK1, RBFA, RBFOX2, RBIS, RBKS, RBL1, RBL2, RBM10, RBM12, RBM12B, RBM14, RBM15, RBM15B, RBM17,
RBM18, RBM19, RBM22, RBM23, RBM25, RBM26, RBM27, RBM28, RBM3, RBM33, RBM34, RBM38, RBM39, RBM4, RBM41, RBM42, RBM43, RBM45, RBM47, RBM48, RBM4B, RBM5, RBM6, RBM7, RBM8A,
RBMS1, RBMS2, RBMX, RBMX2, RBMXL1, RBP5, RBPJ, RBPJL, RBPMS, RBPMS2, RBSN, RBX1, RC3H1, RC3H2, RCAN1, RCBTB1, RCBTB2, RCC1, RCC1L, RCC2, RCCD1, RCE1, RCHY1, RCL1, RCN1,
RCN2, RCN3, RCOR1, RCOR2, RCOR3, RCSD1, RDH10, RDH11, RDH13, RDH14, RDM1, RDX, REC8, RECQL, RECQL4, RECQL5, REDIC1, REEP2, REEP3, REEP4, REEP5, REEP6, REL, RELA, RELB,
RELCH, RELL1, RELL2, RELN, RELT, RENBP, REPIN1, REPS1, RER1, RERE, RERG, RESF1, REST, RETREG2, RETREG3, RETSAT, REV1, REV3L, REX1BD, REXO1, REXO2, REXO4, REXO5, RFC1, RFC2,
RFC3, RFC4, RFC5, RFESD, RFFL, RFK, RFLNA, RFNG, RFT1, RFTN1, RFWD3, RFX1, RFX2, RFX3, RFX5, RFX7, RFXANK, RFXAP, RGCC, RGL1, RGL2, RGP1, RGS1, RGS10, RGS12,
RGS14, RGS16, RGS19, RGS2, RGS3, RGS5, RGS9, RGS9BP, RHBDD1, RHBDD2, RHBDD3, RHBDF1, RHBDL1, RHCE, RHEB, RHEBL1, RHNO1, RHOA, RHOB, RHOBTB3, RHOC, RHOD, RHOF, RHOG, RHOT1,
RHOT2, RHOV, RHPN1, RHPN2, RIBC1, RIC1, RIC3, RIC8A, RIC8B, RICTOR, RIDA, RIF1, RIGI, RILP, RILPL1, RILPL2, RIMKLA, RIMOC1, RIMS3, RIN1, RING1, RINL, RINT1, RIOK1, RIOK2,
RIOK3, RIOX1, RIOX2, RIPK1, RIPK2, RIPOR1, RIPOR2, RIPOR3, RIT1, RITA1, RLF, RLIG1, RLIM, RMC1, RMDN1, RMDN3, RMI1, RMI2, RMND1, RMND5A, RMND5B, RMP64, RNASE11, RNASE4, RNASEH1,
RNASEH2A, RNASEH2B, RNASEH2C, RNASEK, RNASEK-C17orf49, RNASEL, RNASET2, RND1, RND2, RNF10, RNF103, RNF11, RNF111, RNF113A, RNF114, RNF115, RNF121, RNF122, RNF123, RNF125, RNF126, RNF13, RNF130, RNF135, RNF138,
RNF139, RNF14, RNF141, RNF144A, RNF144B, RNF145, RNF146, RNF149, RNF151, RNF166, RNF167, RNF168, RNF169, RNF170, RNF181, RNF185, RNF187, RNF19A, RNF19B, RNF2, RNF20, RNF207, RNF208, RNF213, RNF214,
RNF215, RNF216, RNF217, RNF220, RNF224, RNF227, RNF24, RNF25, RNF26, RNF31, RNF32, RNF34, RNF38, RNF39, RNF4, RNF40, RNF41, RNF43, RNF44, RNF5, RNF6, RNF7, RNF8, RNFT1, RNFT2,
RNGTT, RNH1, RNLS, RNMT, RNPC3, RNPEP, RNPEPL1, RNPS1, RO60, ROBO3, ROCK1, ROGDI, ROM1, ROMO1, ROPN1L, ROR2, RORC, RP2, RP9, RPA1, RPA2, RPA3, RPAIN, RPAP1, RPAP2,
RPAP3, RPE, RPF1, RPF2, RPGR, RPGRIP1L, RPH3A, RPH3AL, RPIA, RPL10, RPL10A, RPL11, RPL12, RPL13, RPL13A, RPL14, RPL15, RPL17, RPL17-C18orf32, RPL18, RPL18A, RPL19, RPL21, RPL22, RPL22L1,
RPL23, RPL23A, RPL24, RPL26, RPL26L1, RPL27, RPL27A, RPL28, RPL29, RPL3, RPL30, RPL31, RPL32, RPL34, RPL35, RPL35A, RPL36, RPL36A, RPL36A-HNRNPH2, RPL36AL, RPL37, RPL37A, RPL38, RPL39, RPL39L,
RPL3L, RPL4, RPL41, RPL5, RPL6, RPL7, RPL7A, RPL7L1, RPL8, RPL9, RPLP0, RPLP1, RPLP2, RPN1, RPN2, RPP14, RPP21, RPP25, RPP25L, RPP30, RPP38, RPP40, RPRD1A, RPRD1B, RPRD2,
RPRM, RPS10, RPS10-NUDT3, RPS11, RPS12, RPS13, RPS14, RPS15, RPS15A, RPS16, RPS17, RPS18, RPS19, RPS19BP1, RPS2, RPS20, RPS21, RPS23, RPS24, RPS25, RPS26, RPS27, RPS27A, RPS27L, RPS28,
RPS29, RPS3, RPS3A, RPS4X, RPS4Y1, RPS5, RPS6, RPS6KA1, RPS6KA3, RPS6KA4, RPS6KA5, RPS6KB1, RPS6KB2, RPS6KC1, RPS7, RPS8, RPS9, RPSA, RPTOR, RPUSD1, RPUSD2, RPUSD3, RPUSD4, RRAD, RRAGA,
RRAGB, RRAGC, RRAGD, RRAS, RRAS2, RRBP1, RREB1, RRM1, RRM2, RRM2B, RRN3, RRP1, RRP12, RRP15, RRP1B, RRP36, RRP7A, RRP8, RRP9, RRS1, RSAD1, RSAD2, RSBN1, RSBN1L, RSF1,
RSL1D1, RSL24D1, RSPH1, RSPH14, RSPH3, RSPH6A, RSPRY1, RSRC1, RSRC2, RSRP1, RSU1, RTBDN, RTCA, RTCB, RTEL1, RTEL1-TNFRSF6B, RTF1, RTF2, RTKN, RTKN2, RTL10, RTL6, RTL8A, RTL8C, RTN2,
RTN3, RTN4, RTN4IP1, RTN4R, RTN4RL1, RTN4RL2, RTP2, RTRAF, RTTN, RUBCN, RUFY1, RUFY2, RUFY3, RUFY4, RUMY1, RUMY2, RUNDC1, RUNDC3A, RUNX1, RUNX3, RUSC1, RUSC2, RUSF1, RUVBL1, RUVBL2,
RWDD1, RWDD2A, RWDD2B, RWDD3, RWDD4, RXFP3, RXFP4, RXRA, RXRB, RXYLT1, RYBP, RYK, S100A1, S100A11, S100A14, S100A16, S100A2, S100A6, S100A9, S100PBP, S1PR2, SAAL1, SAC3D1, SACK1A, SACK1B,
SACK1C, SACK1D, SACK1E, SACK1G, SACK1H, SACM1L, SACS, SAE1, SAFB, SAFB2, SALL1, SALL4, SAMD10, SAMD11, SAMD12, SAMD13, SAMD14, SAMD15, SAMD3, SAMD4A, SAMD4B, SAMD8, SAMD9, SAMHD1, SAMM50,
SAMTOR, SANBR, SAP130, SAP18, SAP30, SAP30BP, SAP30L, SAPCD2, SAR1A, SAR1B, SARAF, SARM1, SARNP, SARS1, SARS2, SART1, SART3, SASS6, SAT1, SAT2, SATB2, SATL1, SAV1, SAXO1, SAXO2,
SAXO6, SAYSD1, SBDS, SBF1, SBF2, SBK1, SBK3, SBNO1, SBNO2, SC5D, SCAF1, SCAF11, SCAF4, SCAF8, SCAI, SCAMP1, SCAMP2, SCAMP3, SCAMP4, SCAMP5, SCAND1, SCAND3, SCAP, SCAPER, SCARB1,
SCARB2, SCARF2, SCCPDH, SCD, SCFD1, SCFD2, SCG2, SCG3, SCG5, SCGB2B2, SCIMP, SCLT1, SCLY, SCMH1, SCML1, SCML2, SCN1B, SCN2A, SCN5A, SCN9A, SCNM1, SCNN1G, SCO1, SCO2, SCOC,
SCP2, SCPEP1, SCRIB, SCRN2, SCRN3, SCRT1, SCT, SCYL1, SCYL2, SCYL3, SDAD1, SDC1, SDC4, SDCBP, SDCBP2, SDCCAG8, SDE2, SDF2, SDF2L1, SDF4, SDHA, SDHAF1, SDHAF2, SDHAF3, SDHAF4,
SDHB, SDHC, SDHD, SDK1, SDK2, SDR39U1, SDR42E1, SDSL, SEC11A, SEC11C, SEC13, SEC14L1, SEC14L4, SEC14L5, SEC16A, SEC16B, SEC22A, SEC22B, SEC22C, SEC23A, SEC23B, SEC23IP, SEC24A, SEC24B, SEC24C,
SEC31A, SEC61A1, SEC61A2, SEC61B, SEC61G, SEC62, SEC63, SECISBP2, SECISBP2L, SEH1L, SEL1L, SEL1L2, SELENBP1, SELENOF, SELENOH, SELENOI, SELENOK, SELENOM, SELENOO, SELENOS, SELENOT, SELENOW, SELPLG, SEM1, SEMA3B,
SEMA3D, SEMA3G, SEMA4A, SEMA4B, SEMA4C, SEMA4D, SEMA4F, SEMA4G, SEMA6A, SEMA6B, SEMA6C, SEMA7A, SENP1, SENP2, SENP3, SENP3-EIF4A1, SENP5, SENP6, SENP7, SENP8, SEPHS1, SEPHS2, SEPSECS, SEPTIN1, SEPTIN10,
SEPTIN11, SEPTIN2, SEPTIN5, SEPTIN6, SEPTIN7, SEPTIN8, SEPTIN9, SERAC1, SERBP1, SERF2, SERGEF, SERHL2, SERINC1, SERINC3, SERINC4, SERINC5, SERP1, SERPINB1, SERPINB5, SERPINB6, SERPINB8, SERPINB9, SERPINE1, SERPINF1, SERPINH1,
SERPINI1, SERTAD1, SERTAD2, SERTAD3, SESN1, SESN2, SET, SETBP1, SETD1A, SETD1B, SETD2, SETD3, SETD4, SETD5, SETD6, SETD7, SETD9, SETDB1, SETDB2, SETMAR, SETX, SEZ6, SEZ6L2, SF1, SF3A1,
SF3A2, SF3A3, SF3B1, SF3B2, SF3B3, SF3B4, SF3B5, SF3B6, SFI1, SFMBT1, SFMBT2, SFN, SFPQ, SFR1, SFSWAP, SFT2D1, SFT2D2, SFT2D3, SFTA2, SFTPA1, SFTPA2, SFXN1, SFXN2, SFXN3, SFXN4,
SFXN5, SGCA, SGCB, SGF29, SGK1, SGK2, SGK3, SGMS1, SGMS2, SGO1, SGO2, SGPL1, SGPP1, SGPP2, SGSM1, SGSM2, SGSM3, SGTA, SH2B1, SH2B2, SH2B3, SH2D2A, SH2D3A, SH2D3C, SH2D4B,
SH2D5, SH2D6, SH2D7, SH3BGR, SH3BGRL2, SH3BGRL3, SH3BP1, SH3BP2, SH3BP5L, SH3D19, SH3GL1, SH3GL2, SH3GL3, SH3GLB1, SH3GLB2, SH3PXD2B, SH3RF1, SH3RF3, SH3YL1, SHARPIN, SHB, SHC1, SHC2, SHC4, SHCBP1,
SHF, SHFL, SHISA5, SHISA8, SHKBP1, SHLD1, SHLD2, SHLD3, SHMT1, SHMT2, SHOC2, SHPK, SHPRH, SHQ1, SHROOM1, SIAE, SIAH1, SIAH2, SIDT2, SIGIRR, SIGLEC10, SIGLEC8, SIGMAR1, SIK2, SIK3,
SIKE1, SIL1, SIM2, SIN3A, SIN3B, SINHCAF, SIPA1, SIPA1L1, SIPA1L3, SIRAL1, SIRAL2, SIRT1, SIRT2, SIRT3, SIRT4, SIRT5, SIRT6, SIRT7, SIT1, SIVA1, SIX2, SIX4, SIX5, SKA1, SKA2,
SKA3, SKAP1, SKAP2, SKI, SKIC2, SKIC3, SKIC8, SKIDA1, SKIL, SKP1, SKP2, SLAIN1, SLAIN2, SLBP, SLC10A3, SLC10A7, SLC11A2, SLC12A1, SLC12A2, SLC12A4, SLC12A5, SLC12A6, SLC12A7, SLC12A9, SLC14A1,
SLC15A4, SLC16A1, SLC16A10, SLC16A13, SLC16A3, SLC16A5, SLC16A6, SLC16A7, SLC17A5, SLC17A6, SLC17A7, SLC17A9, SLC18B1, SLC19A1, SLC19A2, SLC1A1, SLC1A4, SLC1A5, SLC20A1, SLC20A2, SLC22A11, SLC22A15, SLC22A17, SLC22A23, SLC22A31,
SLC22A4, SLC22A5, SLC23A1, SLC24A1, SLC25A1, SLC25A10, SLC25A11, SLC25A12, SLC25A13, SLC25A14, SLC25A15, SLC25A16, SLC25A17, SLC25A19, SLC25A20, SLC25A22, SLC25A23, SLC25A24, SLC25A25, SLC25A26, SLC25A27, SLC25A28, SLC25A29, SLC25A3, SLC25A30,
SLC25A32, SLC25A33, SLC25A35, SLC25A36, SLC25A37, SLC25A38, SLC25A39, SLC25A4, SLC25A40, SLC25A42, SLC25A44, SLC25A45, SLC25A46, SLC25A5, SLC25A51, SLC25A53, SLC25A6, SLC26A1, SLC26A11, SLC26A2, SLC26A6, SLC27A1, SLC27A2, SLC27A4, SLC27A5,
SLC29A1, SLC29A2, SLC29A3, SLC2A1, SLC2A11, SLC2A13, SLC2A4, SLC2A4RG, SLC2A6, SLC2A8, SLC2A9, SLC30A1, SLC30A4, SLC30A5, SLC30A6, SLC30A7, SLC30A9, SLC31A1, SLC31A2, SLC33A1, SLC33A2, SLC34A1, SLC35A1, SLC35A2, SLC35A3
